Relations of Homo sapiens SORCS3 in MSigDB transcription factor motif sets, through Pathway Commons

SORCS3 has its expression controlled by AHR; EGR2; EGR3; FOXA1; HIF1A; NRF1; PAX4; ZBTB14.